CFPAC1
Homo sapiens, Harmonizome dataset CCLE Cell Line Gene Expression Profiles

This line was derived from a pancreatic duct adenocarcinoma (liver metastasis) from a patient with cystic fibrosis. (BRENDA Tissue and Enzyme Source Ontology, BTO_0004738)

Set type: cell line
Association: gene-cell line associations by differential expression of gene across cell lines
Measurement: gene expression by microarray

High expression (156):
PADI1, B4GALT4, GJB4, LPCAT4, ATG16L1, TSPAN15, PLAAT4, GABRP, LSAMP-AS1, ITPRID2, AQP5, DTX2, LMNTD1, CNGA1, NUDT4, ARHGAP26, SLC5A3, LOC90834, DRC12, ATP8B5P, SLC6A14, TCN1, B3GALT5-AS1, TNFSF11, IFNA6,
GREB1L, MMP7, ADAMTSL3, BATF2, CTAGE11P, SLC13A5, FRMD8P1, KRT86, SLC30A2, DEFB1, ZFY-AS1, CIB1, CELA2B, PLCXD2, NET1, GARIN3, TCP11L2, PRAMEF11, ITGB8, CGN, ZNF334, SYCE3, NHS, GLRA2, LIPH,
CD2AP, MACF1, TCIRG1, TMEM51, APOC1P1, RASA1, PHF1, ADAM28, ZNF341, SH3RF1, PRR23E, GBP2, EFHD2, PLAAT3, PDC, CUEDC1, NPFFR1, RGS2, MMEL1, CCDC17, PCA3, ANXA10, MRPS6, RND1, DHX32,
SELP, OCIAD2, SYNRG, KCNH1, VNN1, PRSS22, BLZF1, LAMC2, AADAC, KLHL3, ADH1A, IL15RA, MUC5AC, CLMN, WNT7B, C4orf17, LRAT, BAIAP3, MROH6, DUOXA2, EPX, TMEM212, B3GNT7, ADCY4, DAPK1-IT1,
CYP3A5, GBP1P1, SNAPC1, AGTR1, ARHGAP27, APOL2, ARG1, C16orf78, ADH1C, C6orf15, KLLN, CST4, CALML6, UBD, PRSS1, ARRDC2, AVP, CDC14C, TTC9, LOC51145, SLC39A11, SHISA7, FUT8, DDX52, MIA2,
UTF1, RNF17, GSDMC, EPS8L1, IRS1, TM4SF4, LOC441025, ZG16B, SHROOM1, PLAU, SFRP5, CIMAP1B, SFR1, CXCR6, DHRS9, ADAM8, HS3ST2, PSORS1C1, MACC1, CLIP4, CLTRN, CST1, CHD8, FAM13A-AS1, KIF13B,
CYP3A43, PKD1L2, LRRC71, CST2, MTMR11, ITPKA

Low expression (358):
AFG3L2, CEP76, FGF16, OTC, DNM1L, SEH1L, LOC100130219, LOC100505635, KLRF1, MAGOHB, TAC1, TIMM44, DENND1A, UBAC1, C9orf78, FEM1A, ODF2, RABEPK, FXN, MIMS1, NUP188, MED22, FBXW2, S100Z, NCBP1,
SHQ1, LOC100130815, C1QBP, ELP1, ZCCHC7, UGT1A8, RPA1, ZBTB24, SCN11A, CABP7, TMEM203, ADGRG2, TIMM10B, PRMT3, WDR5, CLDN16, USP14, ELAVL1, GLE1, ARL5A, CTNS, CEP192, SUCLA2, GAPVD1, ZNF668,
ZNF619, ERC1, LOC648691, API5, TRAF3IP3, SMCHD1, GRM3, SMU1, MEX3B, DAO, TRO, EPC2, APPL1, OR52D1, FBXO30, SESN1, RSPO2, NUP98, FUBP3, OR5J2, CNOT10, KRT33B, TRAF6, RMI1, CAPRIN1,
GCDH, ZNF853, SMIM43, C8orf34, WNT8A, PLIN1, UMODL1, METTL16, LINC00029, LCE1B, UCK1, APTX, CTSG, PRKACA, TAS2R14, RAG1, AIMP2, C14orf39, INVS, ELP4, IARS1, CCL4, RABEP1, CALHM4, PSMG2,
TTLL11, FGF9, DYDC2, RFXAP, GTF2H1, PPP6C, KATNA1, GNAL, SNAP91, SMAD4, CCT6A, POLE3, XPO7, MRPS25, BCKDHB, FARSA, AQP4-AS1, MPND, HJV, SNORA71B, SLC71A2, TUBGCP3, UGT2B17, ABHD13, HMGB4,
RRM1, MRPL18, RARS2, SSNA1, POP1, GABRA5, GLOD4, INTS13, MRPL4, HPS5, TMEM268, POU3F2, ZNF70, IMPG1, RABL6, CHRM5, COMMD5, SHANK1, LINC00477, CAPN7, SP8, PDHB, TMEM11, SLC25A38, IPO5,
ORC4, NDUFA8, CACNA2D3, DNLZ, OGG1, NDUFAF6, TENT5D, MICU2, ADAMTSL4, CKAP2, AZI2, SMC2, ZNF197, LOC100507194, MRPL35, LINC00290, RBM18, RNMT, DCAKD, MKRN2, SYNCRIP, GPR6, WDR18, SLC7A10, XPC,
PSMA2, LIN7C, NFYB, FKBP4, C9orf43, ACAT1, PROK1, SLC25A11, OR7C2, UPF3A, ZBTB14, FPR2, TFDP1, CCSAP, TOR1A, EIF4G2, DCLRE1B, MTO1, ABHD17B, TCP11L1, PARP6, FRG2C, SPOUT1, MRPL50, QSOX2,
POLR1E, CARS2, MED4, COX10, ATP13A3, ZNF490, LINC00327, RNF20, IMMP1L, UBP1, CHI3L2, FERRY3, NRF1, KHSRP, KY, PABPC4L, INIP, THEMIS, LINC02873, RMND1, TMEM52B, LINC00852, PITPNA, TSEN2, HOTAIR,
TMEM174, TBCD, TPST2, LOC100507201, SNHG29, HCN4, EXOSC2, LOC157273, OR7D2, MAGEA4, MTRES1, LOC100507403, DNAAF10, GID4, ATPSCKMT, UQCC5, ITFG2, AZGP1P1, NLRP7, ISCA1, MRPS2, CWH43, OBI1, PHLPP2, NIPSNAP3B,
NDUFA11, RAPGEF1, TAMM41, SHPK, MAPKAP1, ZIC3, TGFBR1, MRGPRX3, CSDE1, IL33, COPS3, NAP1L1, NFATC3, CDK9, ADAMTS9-AS1, LOC151121, ADIPOR2, NUDC, SYNE3, C8orf33, FAM90A1, PRPSAP2, KLHL18, FAM76A, CMAS,
PNO1, IPO7, ZHX3, VTA1, SRPK2, ZNF695, ZDHHC13, URI1, NEURL1B, PMPCA, USP45, SLC7A6, HTR5A, SSTR1, ZNF445, LINC01148, ZNF441, BRPF1, RECQL, DUS3L, DDIAS, FBXO3, LINC00294, SLC25A15, UTP23,
SET, AKAP3, CCDC77, VPREB3, DTD2, C9orf57, GYG2, SCNN1G, FGD5-AS1, SAMD1, HACL1, PRPF4, ALG5, IYD, SLC25A32, ELF5, TCP1, CUL4A, TBC1D13, MYBBP1A, TRUB2, AGTPBP1, QRSL1, LINC02878, TEX10,
HS3ST3B1, CCT6B, FPGS, MED27, SLC13A1, ATP4A, QSER1, PTDSS1, NDUFC2, RALBP1, SNX30, LCP2, RNGTT, NAT10, SEC63, FAM120AOS, CPA2, NUP58, AP2A2, THOP1, SURF4, NCAPD2, PHF2, SMIM8, RNF216,
SCNN1D, ACADSB, PURB, ACTR3B, SMAD2, TOR1B, SETD2, SCGB1D2
